ID2 (inhibitor of DNA binding 2)
Homo sapiens, TFLink, small-scale evidence

Targets (4):
- CDKN2A (cyclin dependent kinase inhibitor 2A): inferred by curator [TFactS_via_DoRothea]; PMID 22761861, 17639499
- SNAI1 (snail family transcriptional repressor 1): inferred by curator [TRRUST]; PMID 29087512, 22551584
- CDKN1A (cyclin dependent kinase inhibitor 1A): inferred by curator [TFactS_via_DoRothea]; PMID 22761861, 17639499
- TERT (telomerase reverse transcriptase): inferred by curator [TRRUST]; PMID 29087512, 14611815
